Gene set: PMC10243915-uxad037 Suppl Supplementary Table S1B-Table s3b.pdf-180-BHLHA15 BHLHA15
Species: Homo sapiens
Database: Enrichr library Rummagene transcription factors
Study: PMC10243915
Set type: gene sets mined from supplementary tables of open-access papers
Resource: https://rummagene.com/

Genes (34):
LHX4 NDUFA1 LUC7L2 KLK12 PLPPR2 CCBE1 CTPS2 MICAL1 ZNF333 UBE2S CBX8 NR1H3 ACAA2 NDUFAF3 TYW2 HIPK1 ERP27 BAG2 GNE SNAP23 CCDC154 PATL2 GALNT16 ZNF136 AK8
NCOA3 GRIN3A RMND5A MSL2 LRRC4 BUD23 SMNDC1 FAM228B PLIN3
